Hoxb6 (homeobox B6)
Mus musculus, DoRothEA, low-confidence levels D and E

Confidence scale: A (highest, curated) to E (lowest, predicted from motifs or co-expression)

Confidence E, positive mode of regulation (66):
Acvrl1, Adap2, Bst2, C1qa, C1qb, Cbfa2t3, Ccm2l, Cdh24, Cdr2l, Cnrip1, Csf2rb, Csf2rb2, Dipk2b, Dok2, Egfl7, Fbxo17, Folr2, Gata5, Gbgt1, Gimap1, Gmfg, Hoxa2, Hoxa3, Hoxa5, Hoxa6,
Hoxb2, Hoxb3, Hoxb4, Hoxb5, Hoxb7, Hoxb8, Hoxb9, Hoxd8, Islr2, Itgam, Lyl1, Mapk12, Mfng, Mrc1, Naaladl1, Nova2, Npdc1, Npr1, Nr2f2, Pdgfb, Plod3, Procr, Pspn, Ripk3, Rnase1,
S1pr4, Sh2d3c, Shank3, Shroom1, Siglec1, Sox18, Syde1, Tal1, Tcn2, Tmem150b, Tmem273, Tnfaip8l2, Tox2, Vsig4, Xkr8, Zfp366
